Organism: Xenopus laevis
Source: Gene Ontology annotations
Aspect: molecular function
Evidence codes: IC inferred by curator; IDA direct assay; IEA electronic annotation; ISS sequence or structural similarity; TAS traceable author statement

Genes annotated directly (5):
- thra.L: enables, TAS PMID:2402492; IDA PMID:2587261; IEA
- thrb.S: enables, TAS PMID:2402492; IEA
- thra.S: enables, TAS PMID:2402492; IEA
- vdr.S: enables, IEA; ISS
- thrb.L: enables, IC PMID:16627555; TAS PMID:2402492; IEA

Genes annotated directly: enables, IEA (34):
ar.L, esr2.L, nr1d2.L, nr1d2.S, nr1h2.L, nr1h2.S, nr1h4.L, nr1h5.L, nr1h5.S, nr1i2.L, nr1i2.S, nr2e3.S, nr4a1.L, nr4a1.S, nr4a2.L, nr4a2.S, nr5a1.L, nr5a2.S, ppara.L, ppara.S, ppard.S, pparg.L, rara.L, rara.S, rarb.L,
rarb.S, rarg.L, rarg.S, rora.L, rora.S, rorb.2.L, rorb.L, rorc.L, vdr.L

Further genes annotated to more specific terms (20):
esr1.L, esr1.S, esrra.L, esrra.S, esrrg.L, esrrg.S, esrrgr.L, hnf4a.S, hnf4b.L, hnf4b.S, hnf4g.L, hnf4g.S, nr3c1.L, nr3c1.S, pgr.S, rxra.L, rxra.S, rxrb.L, rxrb.S, rxrg.L

GO term: nuclear receptor activity
A DNA-binding transcription factor activity regulated by binding to a ligand that modulates the transcription of specific gene sets transcribed by RNA polymerase II. Nuclear receptor ligands are usually lipid-based (such as a steroid hormone) and the binding of the ligand to its receptor often occurs in the cytosol, which leads to its translocation to the nucleus.
Identifier: GO:0004879
Synonyms: ligand-activated sequence-specific DNA binding RNA polymerase II transcription factor activity; RNA polymerase II transcription factor activity, ligand-activated sequence-specific DNA binding
Parent terms: is a DNA-binding transcription factor activity, RNA polymerase II-specific; is a signaling receptor activity; is a ligand-modulated transcription factor activity
Child terms with annotated genes: nuclear steroid receptor activity (21); bile acid nuclear receptor activity (1)
